Organism: Mus musculus
Source: Alliance of Genome Resources curated wild-type expression
Aspect: anatomical structure

Genes expressed here (2):
- Hand1 (heart and neural crest derivatives expressed 1): (TS28, knock-in reporter) PMID:31366290
- Vegfb (vascular endothelial growth factor B): (TS28, RNA in situ) PMID:8602835

Structure: heart ventricle papillary muscle
Identifier: EMAPA:36966
Parent terms: part of heart ventricle
